Organism: Rattus norvegicus
Source: Rat Genome Database disease ontology annotations
Evidence codes: ISO sequence orthology

Genes annotated directly (3):
- Frmd5 (FERM domain containing 5): ISO from ClinVar PMID:25741868
- Gjb4 (gap junction protein, beta 4): ISO from ClinVar PMID:25741868
- Actg1 (actin, gamma 1): ISO from ClinVar PMID:25741868

Disease: Hypesthesia
Absent or reduced sensitivity to cutaneous stimulation.
Identifier: DOID:9004369
Synonyms: Hypesthesias; Hypoesthesia; Hypoesthesias; Impaired Sensation; Impaired Sensations; Numbness
Parent terms: is a Somatosensory Disorders
